Severe Diarrhea
Homo sapiens, Harmonizome dataset DisGeNET Gene-Phenotype Associations

Link: https://www.disgenet.org/browser/0/1/0/C1443924
Set type: phenotype
Association: gene-phenotype associations curated from genetic association studies
Measurement: genetic association by data aggregation from genome-wide association and other genetic association studies

Genes (46):
- ABCB11 (ATP binding cassette subfamily B member 11)
- ABCB4 (ATP binding cassette subfamily B member 4)
- ABCC2 (ATP binding cassette subfamily C member 2)
- ABCC5 (ATP binding cassette subfamily C member 5)
- ADM (adrenomedullin)
- AGT (angiotensinogen)
- AIM2 (absent in melanoma 2)
- AQP3 (aquaporin 3 (Gill blood group))
- BRCA1 (BRCA1 DNA repair associated)
- CD274 (CD274 molecule)
- CDK2AP1 (cyclin dependent kinase 2 associated protein 1)
- CES2 (carboxylesterase 2)
- CFH (complement factor H)
- CFTR (CF transmembrane conductance regulator)
- CHGA (chromogranin A)
- CHN1 (chimerin 1)
- CHPT1 (choline phosphotransferase 1)
- CTLA4 (cytotoxic T-lymphocyte associated protein 4)
- CUL3 (cullin 3)
- CYP2A6 (cytochrome P450 family 2 subfamily A member 6)
- CYP3A4 (cytochrome P450 family 3 subfamily A member 4)
- DHDDS (dehydrodolichyl diphosphate synthase subunit)
- DNASE1L3 (deoxyribonuclease 1L3)
- DPYD (dihydropyrimidine dehydrogenase)
- EPCAM (epithelial cell adhesion molecule)
- ERBB2 (erb-b2 receptor tyrosine kinase 2)
- ERCC1 (ERCC excision repair 1, endonuclease non-catalytic subunit)
- FAP (fibroblast activation protein alpha)
- KIAA1217 (KIAA1217)
- MTHFR (methylenetetrahydrofolate reductase)
- NBEAL1 (neurobeachin like 1)
- NR4A3 (nuclear receptor subfamily 4 group A member 3)
- PC (pyruvate carboxylase)
- PID1 (phosphotyrosine interaction domain containing 1)
- PRSS57 (serine protease 57)
- SH2D3A (SH2 domain containing 3A)
- SLC17A5 (solute carrier family 17 member 5)
- SLC2A5 (solute carrier family 2 member 5)
- SLC6A4 (solute carrier family 6 member 4)
- SLC9A3 (solute carrier family 9 member A3)
- STX2 (syntaxin 2)
- TMPRSS15 (transmembrane serine protease 15)
- TTR (transthyretin)
- UGT1A1 (UDP glucuronosyltransferase family 1 member A1)
- UGT1A9 (UDP glucuronosyltransferase family 1 member A9)
- VDR (vitamin D receptor)
